Organism: Mus musculus
Source: Gene Ontology annotations
Aspect: molecular function
Evidence codes: IBA biological aspect of ancestor; IEA electronic annotation; ISO sequence orthology

Genes annotated directly (1):
- Adm: enables, IBA; ISO; IEA

GO term: adrenomedullin receptor binding
Binding to an adrenomedullin receptor.
Identifier: GO:0031700
Parent terms: is a G protein-coupled receptor binding
